Other semaphorin interactions
Homo sapiens, miEAA, miRPathDB Reactome mature

microRNAs (7):
hsa-miR-6507-3p, hsa-miR-1225-5p, hsa-miR-1909-3p, hsa-miR-6744-5p, hsa-miR-6722-3p, hsa-miR-2114-5p, hsa-miR-27a-3p
